Organism: Mus musculus
Source: miEAA, GO Annotations indirect mature

microRNAs (12):
mmu-miR-335-3p, mmu-miR-362-5p, mmu-miR-1952, mmu-miR-466k, mmu-miR-1943-5p, mmu-miR-199a-3p, mmu-miR-345-5p, mmu-miR-199b-3p, mmu-miR-466d-5p, mmu-miR-466l-5p, mmu-miR-124-3p, mmu-miR-466i-5p

microRNA set: tetrahydrofolate biosynthetic process (GO:0046654)
